Set: Hyperlipidemia, Familial Combined
Species: Homo sapiens
Database: Enrichr library DisGeNET
Set type: genes associated with a disease
Resource: https://www.disgenet.org

Genes (80):
ABCG5, ABCG8, ADD1, ADIPOQ, ALB, APOA1, APOA2, APOA4, APOA5, APOB, APOC3, APOE, ATF6, BP2, BP3, C3, C5AR2, CAPN10, CD36, CD59, CDKN2B, CRABP2, CUX1, CYP7A1, DLX4,
EEF1A2, EGR1, EIF4EBP1, FABP2, FADS3, FASLG, FAT1, FN1, GABPA, GPR162, GPT, HCLS1, HMGCR, HNF4A, IGFBP2, IL2RB, IL6, IRS1, JPH3, KHSRP, LDLR, LEP, LEPR, LIPC, LIPE,
LPA, LPAL2, LPL, LYPLA2, MLXIPL, MTTP, NFE2L2, OSBP, OSBPL10, OSBPL9, PCDH15, PCSK9, PNPLA2, PON1, PPARA, PPARG, PSIP1, RXRG, SCD, SELP, SERPINB2, SERPINE1, SIGLEC7, TCF7L2, TNF,
TNFRSF1A, TNFRSF1B, TXNIP, UCP1, USF1
